# a-HCV10 ()

Organism: Homo sapiens
Source: Harmonizome dataset NURSA Protein Complexes
Set type: protein complex
Association: protein-protein complex associations by identification of protein in complex recovered using IP-MS
Measurement: protein complex by immuno-precipitation followed by mass spectrometry

Genes (87):
- YWHAQ (tyrosine 3-monooxygenase/tryptophan 5-monooxygenase activation protein theta)
- PRPF31 (pre-mRNA processing factor 31)
- TCOF1 (treacle ribosome biogenesis factor 1)
- CEP170 (centrosomal protein 170)
- SMARCC2 (SWI/SNF related BAF chromatin remodeling complex subunit C2)
- ATP5F1C (ATP synthase F1 subunit gamma)
- HSPA8 (heat shock protein family A (Hsp70) member 8)
- TUBA3E (tubulin alpha 3e)
- RIF1 (replication timing regulatory factor 1)
- GEN1 (GEN1 structure-specific endonuclease)
- C4B (complement C4B (Chido/Rodgers blood group))
- PBRM1 (polybromo 1)
- MDC1 (mediator of DNA damage checkpoint 1)
- RHOBTB1 (Rho related BTB domain containing 1)
- PELP1 (proline, glutamate and leucine rich protein 1)
- CDC5L (cell division cycle 5 like)
- NPM1 (nucleophosmin 1)
- TOP2A (DNA topoisomerase II alpha)
- HSPA1B (heat shock protein family A (Hsp70) member 1B)
- AADAT (aminoadipate aminotransferase)
- PRDX1 (peroxiredoxin 1)
- NONO (non-POU domain containing octamer binding)
- MAP3K9 (mitogen-activated protein kinase kinase kinase 9)
- HNRNPR (heterogeneous nuclear ribonucleoprotein R)
- H1-6 (H1.6 linker histone, cluster member)
- C3 (complement C3)
- SFPQ (splicing factor proline and glutamine rich)
- HSPA6 (heat shock protein family A (Hsp70) member 6)
- RPS8 (ribosomal protein S8)
- SPHKAP (SPHK1 interactor, AKAP domain containing)
- HSPB1 (heat shock protein family B (small) member 1)
- EXTL3 (exostosin like glycosyltransferase 3)
- DNAH5 (dynein axonemal heavy chain 5)
- RBP3 (retinol binding protein 3)
- DDX17 (DEAD-box helicase 17)
- DAZAP1 (DAZ associated protein 1)
- LPA (lipoprotein(a))
- PATL1 (PAT1 homolog 1, processing body mRNA decay factor)
- TUBB (tubulin beta class I)
- SMARCC1 (SWI/SNF related BAF chromatin remodeling complex subunit C1)
- HSP90AB1 (heat shock protein 90 alpha family class B member 1)
- RFC1 (replication factor C subunit 1)
- ELOA (elongin A)
- HSPA2 (heat shock protein family A (Hsp70) member 2)
- RAPH1 (Ras association (RalGDS/AF-6) and pleckstrin homology domains 1)
- CRIP2 (cysteine rich protein 2)
- NUMA1 (nuclear mitotic apparatus protein 1)
- RFC2 (replication factor C subunit 2)
- MAD1L1 (mitotic arrest deficient 1 like 1)
- KNL1 (kinetochore scaffold 1)
- CEP44 (centrosomal protein 44)
- NUDT21 (nudix hydrolase 21)
- NUCLEOLIN (nucleolin multifunctional protein)
- NAT10 (N-acetyltransferase 10)
- RPL8 (ribosomal protein L8)
- GOLGB1 (golgin B1)
- FIP1L1 (factor interacting with PAPOLA and CPSF1)
- NOLC1 (nucleolar and coiled-body phosphoprotein 1)
- TRAPPC8 (trafficking protein particle complex subunit 8)
- HSPA5 (heat shock protein family A (Hsp70) member 5)
- EXOSC4 (exosome component 4)
- FLNA (filamin A)
- HNRNPU (heterogeneous nuclear ribonucleoprotein U)
- TUBB4B (tubulin beta 4B class IVb)
- TOP1 (DNA topoisomerase I)
- RPL13 (ribosomal protein L13)
- SMARCA2 (SWI/SNF related BAF chromatin remodeling complex subunit ATPase 2)
- LMNA (lamin A/C)
- TRMT1L (tRNA methyltransferase 1L)
- TARDBP (TAR DNA binding protein)
- RPL21 (ribosomal protein L21)
- HSD17B10 (hydroxysteroid 17-beta dehydrogenase 10)
- U2AF1 (U2 small nuclear RNA auxiliary factor 1)
- RPL7 (ribosomal protein L7)
- TMTC2 (transmembrane O-mannosyltransferase targeting cadherins 2)
- CHST14 (carbohydrate sulfotransferase 14)
- DNM2 (dynamin 2)
- RPS4Y1 (ribosomal protein S4 Y-linked 1)
- RFC3 (replication factor C subunit 3)
- DDX52 (DExD-box helicase 52)
- SEC16A (SEC16 homolog A, endoplasmic reticulum export factor)
- HSPA1L (heat shock protein family A (Hsp70) member 1 like)
- CPSF7 (cleavage and polyadenylation specific factor 7)
- MS4A4E (membrane spanning 4-domains A4E)
- TUBB2A (tubulin beta 2A class IIa)
- DCD (dermcidin)
- MLLT1 (MLLT1 super elongation complex subunit)
